Organism: Gallus gallus
Source: Gene Ontology annotations
Aspect: biological process
Evidence codes: IEA electronic annotation; ISS sequence or structural similarity

Genes annotated directly (2):
- SBNO1 (strawberry notch homolog 1): involved in, ISS
- DISP3 (dispatched RND transporter family member 3): involved in, IEA; ISS

Genes annotated directly: involved in, IEA (10):
- DLL4 (delta like canonical Notch ligand 4)
- RASSF10 (Ras association domain family member 10)
- FZD9 (frizzled class receptor 9)
- LHX2 (LIM homeobox 2)
- PROX1 (prospero homeobox 1)
- NAP1L1 (nucleosome assembly protein 1 like 1)
- KDM1A (lysine demethylase 1A)
- CTNNB1 (catenin beta 1)
- TOX (thymocyte selection associated high mobility group box)
- A0A8V0YYW8

Further genes annotated to more specific terms (5):
FZD3 LRP2 DCT DISC1 ZNF335

GO term: positive regulation of neural precursor cell proliferation
Any process that activates or increases the frequency, rate or extent of neural precursor cell proliferation.
Identifier: GO:2000179
Parent terms: is a positive regulation of cell population proliferation; is a regulation of neural precursor cell proliferation
Regulates: positively regulates neural precursor cell proliferation
Child terms with annotated genes: positive regulation of neuroblast proliferation (6); positive regulation of oligodendrocyte progenitor proliferation (1)
